resistance to chemicals: increased (aureobasidin A)
Saccharomyces cerevisiae S288C, Saccharomyces Genome Database phenotype annotations

Parent terms: is a resistance to chemicals: increased

Genes whose perturbation gives this phenotype (27):
- AUR1 (inositol phosphorylceramide synthase): overexpression, classical genetics, resistance increased relative to wildtype but lower than that of the dominant mutant PMID:8668135; unspecified, classical genetics, 100-fold increase in resistance relative to wildtype PMID:8668135; unspecified, classical genetics, increases the minimum inhibitory concentration (MIC) >500 times from 0.04 ug/ml to >20 ug/ml PMID:8593016
- KES1 (oxysterol-binding protein KES1): null, classical genetics PMID:24213531
- LOC1 (Loc1p): null, classical genetics, increased resistance to treatment by aureobasidin A PMID:41619027
- MDM1 (Mdm1p): null, classical genetics, attenuated growth inhibition; ~7% reduction in growth during log phase growth in the null mutant com PMID:42202073
- NCR1 (sphingolipid transporter): gain of function, classical genetics PMID:14970192
- NOP12 (rRNA-processing protein NOP12): null, classical genetics, increased resistance to treatment by aureobasidin A PMID:41619027
- OSH2 (oxysterol-binding protein related protein OSH2): null, classical genetics PMID:24213531
- PDR16 (phosphatidylinositol transporter): overexpression, classical genetics PMID:29240942
- PDR17 (phosphatidylinositol transporter): overexpression, classical genetics PMID:29240942
- RNR1 (ribonucleotide-diphosphate reductase subunit RNR1): null, classical genetics, increased resistance to treatment by aureobasidin A PMID:41619027
- RPL16A (60S ribosomal protein uL13 RPL16A): null, classical genetics, increased resistance to treatment by aureobasidin A PMID:41619027
- RPL16B (60S ribosomal protein uL13 RPL16B): null, classical genetics, increased resistance to treatment by aureobasidin A PMID:41619027
- RPL20A (60S ribosomal protein eL20 RPL20A): null, classical genetics, increased resistance to treatment by aureobasidin A PMID:41619027
- RPL20B (60S ribosomal protein eL20 RPL20B): null, classical genetics, increased resistance to treatment by aureobasidin A PMID:41619027
- RPL23B (60S ribosomal protein uL14 RPL23B): null, classical genetics, increased resistance to treatment by aureobasidin A PMID:41619027
- RPL31A (60S ribosomal protein eL31 RPL31A): null, classical genetics, increased resistance to treatment by aureobasidin A PMID:41619027
- RPL31B (60S ribosomal protein eL31 RPL31B): null, classical genetics, increased resistance to treatment by aureobasidin A PMID:41619027
- RPL35A (60S ribosomal protein uL29 RPL35A): null, classical genetics, increased resistance to treatment by aureobasidin A PMID:41619027
- RPS0A (40S ribosomal protein uS2 RPS0A): null, classical genetics, increased resistance to treatment by aureobasidin A PMID:41619027
- RPS0B (40S ribosomal protein uS2 RPS0B): null, classical genetics, increased resistance to treatment by aureobasidin A PMID:41619027
- RPS14A (40S ribosomal protein uS11 RPS14A): null, classical genetics, increased resistance to treatment by aureobasidin A PMID:41619027
- RPS14B (40S ribosomal protein uS11 RPS14B): null, classical genetics, increased resistance to treatment by aureobasidin A PMID:41619027
- RPS16A (40S ribosomal protein uS9 RPS16A): null, classical genetics, increased resistance to treatment by aureobasidin A PMID:41619027
- RPS16B (40S ribosomal protein uS9 RPS16B): null, classical genetics, increased resistance to treatment by aureobasidin A PMID:41619027
- RPS9B (40S ribosomal protein uS4 RPS9B): null, classical genetics, increased resistance to treatment by aureobasidin A PMID:41619027
- SSF1 (rRNA-binding ribosome biosynthesis protein): null, classical genetics, increased resistance to treatment by aureobasidin A PMID:41619027
- YTA7 (chromatin segregase YTA7): null, classical genetics, increased resistance to treatment by aureobasidin A PMID:41619027
